# regulation of mitochondrial transcription

Organism: Xenopus tropicalis
Source: Gene Ontology annotations
Aspect: biological process
Evidence codes: IBA biological aspect of ancestor; IEA electronic annotation

Any process that modulates the frequency, rate or extent of transcription occurring in the mitochondrion.

Genes annotated directly (3):
- mterf3 (mitochondrial transcription termination factor 3): involved in, IBA
- kat8 (K(lysine) acetyltransferase 8): acts upstream of or within, IEA
- mtres1 (mitochondrial transcription rescue factor 1): involved in, IBA

Identifier: GO:1903108
Synonyms: regulation of transcription from mitochondrial promoter
Parent terms: is a regulation of DNA-templated transcription; is a regulation of mitochondrial gene expression
Regulates: regulates mitochondrial transcription
